Organism: Xenopus laevis
Source: Gene Ontology annotations
Aspect: biological process
Evidence codes: ISS sequence or structural similarity

Genes annotated directly (1):
- nbn.L (nibrin L homeolog): acts upstream of or within, ISS

Further genes annotated to more specific terms (1):
- dhx9.L (DEAH-box helicase 9 L homeolog)

GO term: regulation of fibroblast proliferation
Any process that modulates the frequency, rate or extent of multiplication or reproduction of fibroblast cells.
Identifier: GO:0048145
Parent terms: is a regulation of cell population proliferation
Regulates: regulates fibroblast proliferation
Child terms with annotated genes: positive regulation of fibroblast proliferation (1)
